Organism: Xenopus tropicalis
Source: Gene Ontology annotations
Aspect: biological process
Evidence codes: IBA biological aspect of ancestor

Genes annotated directly (3):
- fmr1 (fragile X messenger ribonucleoprotein 1): involved in, IBA
- frx1l (FMR1 autosomal homolog 1): involved in, IBA
- fxr1 (FMR1 autosomal homolog 1): involved in, IBA

GO term: regulation of translation at presynapse, modulating synaptic transmission
Any process that modulates synaptic transmission by regulating translation occurring at the presynapse.
Identifier: GO:0099577
Parent terms: is a presynaptic modulation of chemical synaptic transmission; is a regulation of translation at synapse, modulating synaptic transmission; is a regulation of translation at presynapse
